# positive regulation of T cell apoptotic process

Organism: Sus scrofa
Source: Gene Ontology annotations
Aspect: biological process
Evidence codes: IEA electronic annotation

Any process that activates or increases the frequency, rate or extent of T cell death by apoptotic process.

Genes annotated directly (3):
- PERP (p53 apoptosis effector related to PMP22): involved in, IEA
- IDO1 (indoleamine 2,3-dioxygenase 1): involved in, IEA
- PRELID1 (PRELI domain containing 1): involved in, IEA

Further genes annotated to more specific terms (3):
BBC3, CD274, ZC3H8

Identifier: GO:0070234
Synonyms: positive regulation of programmed cell death of T cells by apoptosis; positive regulation of T lymphocyte apoptosis; positive regulation of T-cell apoptosis; positive regulation of T-lymphocyte apoptosis; up regulation of T cell apoptosis; up-regulation of T cell apoptosis
Parent terms: is a positive regulation of lymphocyte apoptotic process; is a regulation of T cell apoptotic process
Regulates: positively regulates T cell apoptotic process
Child terms with annotated genes: positive regulation of thymocyte apoptotic process (2); positive regulation of activated CD8-positive, alpha-beta T cell apoptotic process (1)
